# channel activator activity (GO:0099103)

Organism: Mus musculus
Source: miEAA, GO Annotations indirect mature

microRNAs (8):
- mmu-let-7b-5p
- mmu-miR-223-3p
- mmu-miR-3078-5p
- mmu-miR-466d-5p
- mmu-miR-466i-5p
- mmu-miR-466k
- mmu-miR-466l-5p
- mmu-miR-742-3p
